biliary atresia
Homo sapiens, Rat Genome Database disease ontology annotations

A cholestasis characterized by blockage of the ducts that carry bile from the liver to the gallbladder.

Identifier: DOID:13608
Synonyms: atresia of bile duct; congenital biliary atresia; extrahepatic biliary atresia; Familial Extrahepatic Biliary Atresia; idiopathic extrahepatic biliary atresia
Parent terms: is a cholestasis; is a bile duct disease; is a Digestive System Abnormalities
Evidence codes: EXP inferred from experiment; IAGP association of genotype and phenotype; IDA direct assay; IEP expression pattern; ISS sequence or structural similarity

Genes annotated directly (21):
- CD14 (CD14 molecule): disease progression, IEP PMID:21172039
- DLK1 (delta like non-canonical Notch ligand 1): IEP PMID:14743499
- GALT (galactose-1-phosphate uridylyltransferase): IAGP from ClinVar PMID:10070616
- JAG1 (jagged canonical Notch ligand 1): IAGP from ClinVar PMID:11180599; IAGP from ClinVar PMID:25741868
- ADIPOQ (adiponectin, C1Q and collagen domain containing): IEP PMID:21356120
- GGT1 (gamma-glutamyltransferase 1): disease progression, IEP PMID:29056230
- TGFB1 (transforming growth factor beta 1): treatment, IEP PMID:30686515
- SPINT1 (serine peptidase inhibitor, Kunitz type 1): disease progression, IEP PMID:21898507
- CXCL8 (C-X-C motif chemokine ligand 8): IEP PMID:24493287
- MIR145 (microRNA 145): IEP PMID:28902846
- HAMP (hepcidin antimicrobial peptide): EXP from CTD PMID:16627878
- SHH (sonic hedgehog signaling molecule): disease progression, IEP PMID:25746691
- SPP1 (secreted phosphoprotein 1): IDA PMID:15845635
- SOX17 (SRY-box transcription factor 17): ISS from MouseDO
- SPINT2 (serine peptidase inhibitor, Kunitz type 2): IEP PMID:21898507
- PTEN (phosphatase and tensin homolog): IEP PMID:25487473
- GLI2 (GLI family zinc finger 2): disease progression, IEP PMID:25746691
- ICAM1 (intercellular adhesion molecule 1): susceptibility, IAGP PMID:18401716
- MIR155 (microRNA 155): IEP PMID:27817193; IEP PMID:28355202
- GYS2 (glycogen synthase 2): IAGP from ClinVar PMID:16199547
- IL18 (interleukin 18): IEP PMID:10726686 | susceptibility, IAGP PMID:30059753
